Disease: Aland island eye disease
Species: Homo sapiens
Database: GenCC gene-disease validity submissions
Identifier: MONDO:0010371

Genes (1):
- CACNA1F (calcium voltage-gated channel subunit alpha1 F): strong (x-linked, Labcorp Genetics (formerly Invitae)) PMID:17525176 PMID:22194652; supportive (x-linked, Orphanet) PMID:17525176; definitive (x-linked, G2P) PMID:9662399 PMID:9662400
